Organism: Homo sapiens
Source: Harmonizome dataset HMDB Metabolites of Enzymes
Set type: metabolite
Association: protein-metabolite associations by manual literature curation
Measurement: association by literature curation

Genes (108):
MOGAT3 RASGRP4 PNPLA2 PLCB3 DGKQ PLPP2 PLEKHM1 PRKCH PNPLA3 KSR2 CEL LIPC UNC13A PLCZ1 UNC13B DGAT2 DGKE ARAF PLCB2 VAV2 PITPNM1 KSR1 PLCG1 PRKCQ AKAP13
GAL3ST1 STAC3 DGKD ARHGAP45 LIPE BRAF LIPF PLEKHM3 MOGAT1 PRKD2 LIPG PNLIPRP2 PRKD1 PRKCE PGS1 PLCD4 SGMS2 PLCB4 CDC42BPG DGKK ROCK1 RASGRP2 DAGLA CDC42BPB PRKCG
PRKCD PLCD1 PRKCA PNLIPRP3 MYO9B AGK PRKD3 RASGRP1 PLCE1 DGKB CDS1 CDC42BPA PNPLA4 RAPGEF2 LPL DGAT2L6 PRKCZ ARHGAP29 ROCK2 GMIP DEF8 ARHGEF2 TRPC7 SLC27A1 PLCH1
PLCH2 RAF1 PLCD3 PRKCI DGKA PLPP3 DGAT1 PLCB1 CDS2 SGMS1 DAGLB PLCG2 PNLIP VAV3 DGKG DGKI TRPC3 RASSF1 PRKCB PNLIPRP1 CHPT1 TNS2 AWAT1 TRPC6 CIT
ARHGEF28 PLPP1 PCYT1A UNC13C CDIPT AWAT2 DGKH MOGAT2

Gene set: DG(20:3n9/0:0/20:4n6)
Link: http://www.hmdb.ca/metabolites/HMDB56241
